Organism: Homo sapiens
Source: Harmonizome dataset GAD Gene-Disease Associations
Set type: disease
Association: gene-disease associations curated from genetic association studies
Measurement: genetic association by data aggregation from genome-wide association and other genetic association studies

Genes (1):
DRD4

Gene set: attention-deficit hyperactivity disorder
A behavior disorder originating in childhood in which the essential features are signs of developmentally inappropriate inattention, impulsivity, and hyperactivity. Although most individuals have symptoms of both inattention and hyperactivity-impulsivity, one or the other pattern may be predominant. The disorder is more frequent in males than females. Onset is in childhood. Symptoms often attenuate during late adolescence although a minority experience the full complement of symptoms into mid-adulthood. (From DSM-IV) (Experimental Factor Ontology, EFO_0003888)
